Organism: Homo sapiens
Source: Human Phenotype Ontology gene annotations

Genes with this phenotype in their diseases (1):
- TUBB2B (tubulin beta 2B class IIb): complex cortical dysplasia with other brain malformations 7 (OMIM:610031)

Phenotype: Unilateral polymicrogyria
Excessive number of small gyri (convolutions) on the surface of one side of the brain.
Identifier: HP:0006927
Parent terms: is a Polymicrogyria
